Organism: Xenopus tropicalis
Source: Gene Ontology annotations
Aspect: biological process
Evidence codes: IBA biological aspect of ancestor; ISS sequence or structural similarity

Genes annotated directly (2):
- adprs (ADP-ribosylserine hydrolase): acts upstream of or within, ISS
- birc2 (baculoviral IAP repeat containing 2): involved in, IBA

GO term: negative regulation of necroptotic process
Any process that decreases the rate, frequency or extent of a necroptotic process, a necrotic cell death process that results from the activation of endogenous cellular processes, such as signaling involving death domain receptors or Toll-like receptors.
Identifier: GO:0060546
Parent terms: is a regulation of necroptotic process; is a negative regulation of programmed necrotic cell death
Regulates: negatively regulates necroptotic process
